Organism: Homo sapiens
Source: DisGeNET, all sources
Class: Neoplastic Process

Score below 0.1, mostly text-mined (32):
CD274 CTLA4 H3-3A H3-3B HLA-DOA CCNB3 ALB ATF1 ATRX BRCA2 CAV1 CDKN2A EWSR1 F3 FGFR4 HGF HRAS IDH1 KIT MET MMP7 PDGFRA STAT3 TP53 VHL
TNFSF10 SMUG1 FOXP1 BCOR CD248 COL18A1 DOT1L

Disease: Bone Sarcoma
UMLS: C1704327
